# LINC02031

Organism: Homo sapiens
Source: Enrichr library lncHUB lncRNA Co-Expression
Set type: genes whose expression correlates most with the named gene across public RNA-seq samples
Resource: https://amp.pharm.mssm.edu/lnchub/

Genes (100):
ABCC5, ADH7, AMMECR1, ATP13A5, ATP1B3, BICD2, C12orf56, CAPNS2, CCDC190, CERS3, CFAP251, CLCA2, CSTA, CSTB, CSTF2, DENND2C, DLK2, DSC3, DSG3, DSP, DUSP7, EVPLL, FANCE, FAT2, FGFBP1,
FXYD3, GBP6, GJB3, GJB5, GLTP, GPR87, GRK7, HAS3, HCAR2, IL1RN, IL20RB, IL36G, IL36RN, IPPK, KCNK7, KRT14, KRT5, KRT6A, LAD1, LTB4R, LTB4R2, LYLDT1, MAPK6, METAP1, MICALL1,
NECTIN1, NFE2L2, OTOP3, OTX1, P2RY1, PCYT1A, PDCD10, PERP, PGLYRP3, PI3, PITX1, PKP1, PPP4R1, PRRG4, RAB10, RAET1L, RAPGEFL1, REEP4, SACK1B, SACK1C, SACK1F, SACK1G, SERPINB10, SERPINB2, SERPINB5,
SFN, SLC10A6, SLC2A1, SOX15, SPRR1A, SPRR1B, SPRR2A, SPRR2D, SPRR3, TGM1, TMEM14A, TMEM154, TMEM40, TMPRSS11A, TMPRSS11E, TMPRSS11F, TP53AIP1, TP63, TRIM16, TRIM29, TRIM7, TTLL12, USH1G, WNT7B, ZNF750
